# PD233985

Organism: Homo sapiens
Source: Probes & Drugs

Targets (10):
- FBXO3 (F-box protein 3): biochemical pActivity 5.85
- RAD51 (RAD51 recombinase): biochemical pActivity 5.27
- SAE1 (SUMO1 activating enzyme subunit 1): biochemical pActivity 4.84
- APAF1 (apoptotic peptidase activating factor 1): biochemical pActivity 5.09
- KDM4E (lysine demethylase 4E): biochemical pActivity 6.45
- PPP5C (protein phosphatase 5 catalytic subunit): biochemical pActivity 5.13
- MAPT (microtubule associated protein tau): biochemical pActivity 4.68
- MAPK1 (mitogen-activated protein kinase 1): biochemical pActivity 4.4
- UBA2 (ubiquitin like modifier activating enzyme 2): biochemical pActivity 4.84
- NSD2 (nuclear receptor binding SET domain protein 2): biochemical pActivity 4.77
